Organism: Homo sapiens
Source: Comparative Toxicogenomics Database

Marker or mechanism genes (5):
- TMEM43 (transmembrane protein 43): OMIM 614302
- EMD (emerin): OMIM 310300
- SYNE2 (spectrin repeat containing nuclear envelope protein 2): OMIM 612999
- LMNA (lamin A/C): PMID 10814726, 12032588, 30055862
- SYNE1 (spectrin repeat containing nuclear envelope protein 1): OMIM 612998

Disease: Muscular Dystrophy, Emery-Dreifuss
Identifier: MESH:D020389
